HOXB6 (homeobox B6)
Homo sapiens, ChEA3 tissue library, innate immunity

Content: genes co-expressed with the factor in samples of this tissue

Co-expressed genes (300):
RBP4, PCOLCE2, ADTRP, AKR1C2, MLPH, AKR1C3, PRCD, ARHGEF5, CORO6, CYGB, AKR1C4, ABCG2, MME, TFCP2L1, OPN3, CES1, OR2A9P, RHOD, AOC3, FGD5, ARHGEF34P, AKR1B1, CTAGE8, GPA33, SFTPC,
FAM3B, ACOT4, WNT2, C8A, SLC47A1, HES2, CORO2A, ACO1, FMNL2, OR2A20P, NPAS2, AMTN, SCEL, RMDN3, MTCO3P31, HTR1B, RP11-226P1.1, AC026369.1, AC010154.2, CIR1P1, CTAGE4, AC073143.1, OR52J3, RP11-113C12.4, TSPY10,
OR6N1, MTND5P6, CSN3, CDK2AP2P2, CCNO, GMNC, OR52E5, ERGIC1, ESYT1, MTCYBP7, FZD8, CHRNA1, AC126365.1, MTCYBP16, MTCO1P47, OR2T27, TAS2R16, OR52H1, MTCO1P48, ITIH5, GSTA11P, OR7E163P, AC010967.1, R3HDM2P1, MTND4P22,
OR7E5P, CTD-2613O8.1, GUCY2EP, ZBTB7C, KRTAP10-3, MSR1, AC092601.1, RCC2P5, MTND5P3, RP11-810K23.10, SMR3A, OR2G6, RP11-690C23.3, KRT127P, RP11-336N8.2, SPATA31D2P, MTND4P1, PPP1R10P1, RP11-154D9.1, RP11-15J23.1, OR5AZ1P, PEX12P1, AC144838.2, CRYGN, RPL5P21,
RP11-155N3.4, RP11-434C1.5, RNF138P2, MTND5P27, OR4N5, OR2M2, KRTAP11-1, MTCO2P8, CYP2A13, MTCYBP1, OR6C64P, OR51C4P, RP11-33E15.1, HSPE1P14, OR7E85P, AC004911.2, PRELID1P2, RP11-393N4.1, OR1D2, AC240274.1, RPL31P60, CH17-248H7.3, BRWD1P2, AC018880.1, MTCO3P38,
AC097499.2, NPAP1P6, AC073072.6, MTND4P27, OR8B4, RP11-464I4.1, OR10J7P, OR13D2P, LRRC52, LCE6A, WFDC6, E2F4P1, MTCO1P7, RP13-278H16.2, DEFB121, RP11-305F5.2, PRSS45P, FAUP2, MTCYBP15, OR2AP1, KRTAP10-2, WIZP1, RP11-24P24.1, OR10A4, NXPE4,
OR51J1, MTCO2P25, MTCO1P8, RP11-288D15.1, RP11-983C2.1, RP5-905H7.7, TRAV9-1, DEFB110, RP11-736K12.1, OR8B1P, OR51H2P, MTCO1P45, RP11-136I13.2, POM121L2, YRDCP3, CYP4F24P, ENPP7P3, MTCYBP29, AP000435.3, OR51A2, HDGFL1, DGAT2L6, SLC6A5, MTND1P27, ALG3P1,
MTCYBP5, OR2W3, NKX6-3, RP11-140I16.2, RP11-2G17.1, RP11-382F24.1, MTND5P30, GARIN6, MTND4P29, USP17L6P, CEACAMP9, MTND4P33, RP13-526J3.1, MTCO3P10, OR51A4, OR10D5P, RP11-1003J3.1, AC009310.1, RP11-89A16.1, MTCO2P6, HOXB7, RP11-380D15.2, AC007274.2, OR52Z1, CCIN,
ZNF734P, PCNPP2, RP11-5P18.11, MTATP6P14, AC005794.1, AADACL4, TRIM64FP, MTND6P2, PRR30, MTCO2P7, RP11-326I11.1, ACTG1P13, KB-1433G4.1, CTD-2089O24.2, CYP2A6, VN1R68P, OR2M4, OR10W1, GABRP, MTND5P13, RP11-629O19.1, PHB1P17, AC018717.2, CUX2P1, OR2A1,
MTND5P24, RP11-454K7.2, SCGB3A2, LELP1, AC016991.1, FAM197Y4, RP11-611L7.2, RP11-74D3.2, AC007875.2, FRG2LP, AC073464.6, MTCYBP24, RP11-375A20.1, NOTCH2P1, RP11-200A13.1, AC004866.3, CABS1, RP4-666O22.3, TUBAP1, IGHVIII-13-1, CSN2, OR3A4P, RCBTB2P1, RP11-960H2.2, SPATA31D5P,
RP11-1072N2.2, MRPL2P1, BPIFB3, OR11H3P, OR8A1, DEFB106B, MTND2P18, AC009237.4, KLK5, MTATP6P18, CLDN7, RP11-12D5.4, MUC13, RP11-281H11.2, OR2G1P, RP11-338I24.1, OR9G2P, RP11-696F10.1, OPN5, C4orf51, RP5-926E3.1, DEFB128, RPL18AP2, WASF1P1, MYCLP1,
TMCO5A, MTND4P8, TRABD2B, OR2AT4, MTCO3P9, HNRNPDLP2, RP11-812E19.13, NENFP3, AC093166.3, OR9L1P, OR6C5P, TTC7B, IQCF6, OR51P1P, KLK8, TENT5D, RP11-341A22.1, AC009237.6, PHLDA3, RP11-157F24.1, RP11-147B8.4, RP11-790I12.3, CCER1, AC009541.1, AC011998.4
